# branched-chain 2-oxo acid dehydrogenase activity

Organism: Drosophila melanogaster
Source: Gene Ontology annotations
Aspect: molecular function
Evidence codes: IEA electronic annotation; ISS sequence or structural similarity; NAS non-traceable author statement

Catalysis of the reaction: N(6)-[(R)-lipoyl]-L-lysyl-[dihydrolipoyllysine-residue (2-methylpropanoyl)transferase] + 3-methyl-2-oxobutanoate + H+ = N(6)-[(R)-S(8)-2-methylpropanoyldihydrolipoyl]-L-lysyl-[dihydrolipoyllysine-residue (2-methylpropanoyl)transferase] + CO2. Also acts on 4-methyl-2-oxopentanoate and (S)-3-methyl-2-oxopentanoate, so that it acts on the 2-oxo acids that derive from the action of transaminases on valine, leucine and isoleucine.

Genes annotated directly (2):
- BckdhA (Branched chain keto acid dehydrogenase E1 subunit alpha): contributes to, ISS | enables, IEA
- BckdhB (Branched chain keto acid dehydrogenase E1 subunit beta): contributes to, ISS | enables, IEA

Complexes and other annotated entities (1):
- Mitochondrial 2-oxoisovalerate dehydrogenase complex: enables, NAS PMID:38741935

Identifier: GO:0003863
Parent terms: is a oxidoreductase activity, acting on the aldehyde or oxo group of donors, disulfide as acceptor
